Organism: Homo sapiens
Source: Harmonizome dataset GO Biological Process Annotations 2023
Set type: biological process
Association: gene-biological process associations from curated gene annotations
Measurement: association by literature curation

Genes (8):
- ATP7A (ATPase copper transporting alpha)
- DBH (dopamine beta-hydroxylase)
- GATA3 (GATA binding protein 3)
- INSM1 (INSM transcriptional repressor 1)
- MOXD1 (monooxygenase DBH like 1)
- MOXD2P (monooxygenase DBH like 2, pseudogene)
- RNF180 (ring finger protein 180)
- TH (tyrosine hydroxylase)

Gene set: norepinephrine metabolic process
The chemical reactions and pathways involving norepinephrine, a hormone secreted by the adrenal medulla, and a neurotransmitter in the sympathetic peripheral nervous system and in some tracts in the central nervous system. It is also the demethylated biosynthetic precursor of epinephrine. (Gene Ontology, GO_0042415)
Link: http://amigo.geneontology.org/amigo/term/GO_0042415
